Organism: Homo sapiens
Source: ChEA3 tissue library, innate immunity
Content: genes co-expressed with the factor in samples of this tissue

Co-expressed genes (300):
USP45, CDC40, FAM13B, ZNF430, STEEP1, MPHOSPH9, NOL8, QTRT2, LSG1, THUMPD1, DHX29, XPO4, TRAPPC8, GTF2H2C, ZNF551, ZNF440, ZNF141, TMEM192, TOGARAM1, AQR, ADAT1, TRMT13, GTF2H2, ZNF736, USP37,
UTP6, SCAF11, GFM1, UHMK1, LONP2, ZNF280C, INIP, UFL1, MCPH1, SDAD1, POLK, ZNF724, ZNF790, NCOA3, WDR36, TANGO6, SLC60A2, ZNF124, ZBTB11, DDI2, TRAPPC11, RESF1, GSTCD, ERCC4, MTO1,
LTN1, EDRF1, CASP8AP2, PPHLN1, TUBGCP5, TBCK, AP3M1, CAPZA1, ATE1, MTRF1, BKGD, CDKAL1, EPB41, PPP6R3, NUP43, ITCH, WAPL, DDX55, ATP11B, FRYL, FRRS1, KIAA0586, DTWD2, SKIC3, AIRIM,
DPP8, NUP42, COPB1, BDP1, TMEM161B, KCTD19, SAR1B, GTF2H3, ZNF675, PDXDC2P, RBL1, SPTLC1, HAUS2, AP4E1, THAP12, OSBPL10, FARP2, SF3B1, CTD-2561J22.2, CENPL, ABHD18, ZNF490, ZNF587, ARFGEF2, PUS7L,
ZBTB35, AL109923.1, WDR12, NUP155, ZNF765, PTGES3L, AK9, RNF6, AHCTF1, ZNF543, FANCM, GFM2, NIN, KCTD18, PRPF40A, SEC31A, ZNF486, RBM27, ACAP2, MTDH, IDE, MTREX, ZNF100, NCBP1, UBR2,
NOC3L, ZNF137P, MAN2A1, CTD-2026D20.3, BIRC6, OGFOD1, DBT, ZNF680, GABPA, MIS18BP1, ZNF844, UTP23, SERAC1, ZNF468, AFG1L, ZNF525, RALGAPA1, SLC67A2, ODR4, NVL, DIS3, RAPGEF6, ZNF227, ANAPC5, SP3,
CPSF2, PAPOLA, ZNF559, B3GALNT2, NSFP1, COX18, ORC2, KLHL8, ZNF461, TASOR2, ZHX1, ZNF429, USP25, RP4-701O16.5, ZNF175, UBE3C, ZGRF1, TPP2, ASCC3, MSH3, NUGGC, DDX10, METTL6, AMD1, TMEM156,
ZZZ3, TRIM35, ANKRD40, DHODH, TXLNG, LRRC57, SLC30A6, PTCD3, PRORP, ESCO1, MORC3, VPS50, SLC22A25, RP11-582E3.4, DTD2, POLR1B, ZNF776, MRE11, PPP1R12A, UBXN4, LARP4, PPP4R3B, SETX, ACTR3, ZBTB33,
IFNLR1, G3BP1, ZNF611, ANKRD62, LRRC34, WRN, KDM5A, ZNF225, MEIOC, ZNF567, TEX35, RBBP5, API5, ATP6V0A2, XRN2, CTR9, ZNF439, SBNO1, TUT4, DDX18, NUFIP2, RPAP3, PIBF1, GABPB2, ROCK1,
COG2, UTP20, THAP6, HSPA8, AL049794.1, ZNF568, VTI1A, PKD2L2, FCRLA, LRBA, SLFN12L, MTPAP, ZNF841, TMEM116, ZFAND4, TSNAX, COPB2, PIK3C2A, ARFGEF1, ANAPC7, CHUK, NIPA2, ABCE1, METTL15, ZNF845,
DIS3L, TOR1AIP1, CNST, RNGTT, SLC30A5, ZNF808, DHX9, ZNF557, ZNF615, DMXL1, UEVLD, SMG1P5, PIK3CG, ZNF699, HELB, IQCB1, ZNF850, CD164, GDI2, FAABTP, ZNF800, DPY19L1P1, ZNF583, NUP58, INTS8,
STAG1, ZNF252P, CENPI, TAOK3, CEP76, TMED8, CPT1A, CDC42SE2, ZRANB3, PIGW, CEP85, PRP4K, KHDC4, CENPC, TRPM7, TPTE2P2, NUP133, KLF8, SRBD1, MOBP, BCLAF1, DNAJC16, CEP192, CDK12, TBX4

Transcription factor: ZNF761 (zinc finger protein 761)
